microRNA set: modulation by host of viral transcription (GO:0043921)
Species: Homo sapiens
Database: miEAA, GO Annotations indirect mature

microRNAs (3):
hsa-miR-196a-5p, hsa-miR-23a-3p, hsa-miR-92a-3p
